# GOMF_STAT_FAMILY_PROTEIN_BINDING

Organism: Mus musculus
Source: MSigDB 2026.2.Mm, GO molecular function

STAT family protein binding

Members (10):
Fam220a, Pparg, Spi1, Ep300, Ptprt, Parp9, Cebpa, Ptpn2, Hsf1, Dtx3l

Exact source: GO:0097677
